Organism: Homo sapiens
Source: Harmonizome dataset HMDB Metabolites of Enzymes
Set type: metabolite
Association: protein-metabolite associations by manual literature curation
Measurement: association by literature curation

Genes (34):
CD36, CPT1B, LIPE, LIPG, APOB, PNLIPRP1, PNLIP, SLC27A1, APOA1, APOA4, APOC3, APOE, DGAT1, DGAT2, CPT1A, MGLL, MOGAT3, APOA5, MTTP, PNPLA4, MOGAT2, CES1, CEL, CPT2, CETP,
LIPF, PNPLA3, LIPA, P4HB, LIPC, LPL, MOGAT1, PNLIPRP2, PLB1

Gene list: TG(20:3n6/22:1(13Z)/22:5(7Z,10Z,13Z,16Z,19Z))
Link: http://www.hmdb.ca/metabolites/HMDB53818
